Gene set: PMC10175786-Table4.XLSX-Sheet 1-GSE9750 AND GSE7410 AND GSE63514 NOT Ferrotosis Genes NR4A2
Species: Homo sapiens
Database: Enrichr library Rummagene transcription factors
Study: PMC10175786, GSE9750, GSE7410, GSE63514
Set type: gene sets mined from supplementary tables of open-access papers
Resource: https://rummagene.com/

Genes (165):
ACOX2, ACP3, AIM2, APOBEC3B, APOBEC3D, APOBEC3F, APOBEC3G, APOBEC3H, APOC1, AR, ASPM, ATAD2, ATP13A3, BIRC5, BTC, BUB1, CAVIN2, CCNB1, CCNB2, CCNE1, CDC45, CDC6, CDC7, CDCA8, CDK1,
CDKN3, CDT1, CENPE, CENPF, CENPN, CEP55, CFD, CHAF1B, CKS1B, CKS2, CLIC3, CRCT1, CRISP3, CRNN, CXCL1, CXCL14, CXCL2, CXCL3, DBF4, DHFR, DHFR2, DKK2, DLGAP5, DONSON, DTL,
ECT2, EDN3, ENDOU, ENTREP1, ESR1, EXO1, EZH2, FANCA, FANCI, FBXL7, FEN1, FOXD1, FOXM1, GINS2, GMNN, GMPS, GREB1, GULP1, HOPX, HOXD13, HSPB8, IFI44L, IGFBP5, INHBA, KIF11,
KIF15, KIF18A, KIF18B, KIF20A, KIF23, KIF2C, KIF4A, KIF4B, KIFC1, KLK12, KLK6, KNTC1, LIG1, LMNB1, LRRC17, MAD2L1, MAL, MASP1, MCM10, MCM2, MCM3, MCM4, MCM5, MCM6, MCM7,
MELK, MLF1, MMP12, MOCOS, MTHFD1, MTHFD2, NCAPG, NCAPG2, NCAPH, NDC80, NDN, NDP, NEK2, NETO2, NUP155, NUP62, NUSAP1, OIP5, PBK, PCLAF, PCNA, PDLIM2, PDZRN3, PGR, PLOD2,
PLSCR1, PPP1R3C, PRIM1, PTTG1, PTTG2, PTTG3P, RACGAP1, RAD51, RAD51AP1, RAD54L, RAI2, RECQL4, RFC4, RGS1, RMI1, RNASEH2A, SLC20A1, SLC9A1, SLURP1, SMC4, SNX10, SPAG5, SPINK5, SPON1, SPP1,
SYCP2, THSD4, TIMELESS, TIPIN, TK1, TMPO, TOP2A, TPX2, TTK, TYMS, UBE2S, USP18, USP41P, ZSCAN18, ZWILCH
